Set: PMC3198437-pone.0025758.pdf-1-Down-regulation
Species: Homo sapiens
Database: Enrichr library Rummagene signatures
Study: PMC3198437
Set type: gene sets mined from supplementary tables of open-access papers
Resource: https://rummagene.com/

Labelled down (16):
- ARHGAP11A (Rho GTPase activating protein 11A)
- ASPM (assembly factor for spindle microtubules)
- DLGAP5 (DLG associated protein 5)
- BUB1 (BUB1 mitotic checkpoint serine/threonine kinase)
- KIF23 (kinesin family member 23)
- TACC3 (transforming acidic coiled-coil containing protein 3)
- CDC20 (cell division cycle 20)
- KIF20A (kinesin family member 20A)
- NEK2 (NIMA related kinase 2)
- GTSE1 (G2 and S-phase expressed 1)
- DEPDC1 (DEP domain containing 1)
- TPX2 (TPX2 microtubule nucleation factor)
- UBE2C (ubiquitin conjugating enzyme E2 C)
- CCNB1 (cyclin B1)
- CENPE (centromere protein E)
- INCENP (inner centromere protein)
